# positive regulation of 1-phosphatidyl-1D-myo-inositol 4,5-bisphosphate biosynthetic process

Organism: Schizosaccharomyces pombe
Source: Gene Ontology annotations
Aspect: biological process
Evidence codes: IMP mutant phenotype

Any process that activates or increases the frequency, rate or extent of 1-phosphatidyl-1D-myo-inositol 4,5-bisphosphate biosynthetic process.

Genes annotated directly (1):
- duc1 (protein duc1): involved in, IMP PMID:39239853

Identifier: GO:1902648
Synonyms: positive regulation of 1-phosphatidyl-1D-myo-inositol 4,5-bisphosphate anabolism; positive regulation of 1-phosphatidyl-1D-myo-inositol 4,5-bisphosphate biosynthesis; positive regulation of 1-phosphatidyl-1D-myo-inositol 4,5-bisphosphate formation; positive regulation of 1-phosphatidyl-1D-myo-inositol 4,5-bisphosphate synthesis; up regulation of 1-phosphatidyl-1D-myo-inositol 4,5-bisphosphate anabolism; up regulation of 1-phosphatidyl-1D-myo-inositol 4,5-bisphosphate biosynthesis
Parent terms: is a positive regulation of phospholipid biosynthetic process; is a regulation of 1-phosphatidyl-1D-myo-inositol 4,5-bisphosphate biosynthetic process
Regulates: positively regulates 1-phosphatidyl-1D-myo-inositol 4,5-bisphosphate biosynthetic process
